Gene list: 3-methylglutaconic aciduria type 9 ORPHA:505216
Species: Homo sapiens
Database: Enrichr library Orphanet Augmented 2021
Set type: genes associated with a disease
Resource: http://www.orphadata.org/

Genes (101):
GART, WDR62, RFC2, MRTO4, EIF5A, EXOSC2, NLE1, TCOF1, RANBP1, MRPL3, GINS4, TSR1, MCM4, RAN, IMP4, GTPBP3, COA7, TIMM50, LSM4, MRPL4, PSMD11, CDCA3, PNO1, AUNIP, TUBG1,
RPUSD3, PCLAF, DFFA, NOC2L, FASTKD4, TOMM40, MRPS7, PMPCA, MRPS11, KNOP1, PSMC4, WDR12, EFTUD2, PSMB2, PGAM5, PRMT1, PSMD8, SPC24, FBL, TRAP1, KIF18B, CHRNA5, CD320, RRP1, TONSL,
ZNF771, TIMM44, GINS2, ADSL, GINS1, C19orf48P, NME1, GRWD1, MRPS12, YARS1, POLR3K, DTYMK, POLR1G, XTBD1, MRPS15, NME2, RNASEH2A, PA2G4, HAUS5, MRPS17, NHP2, RUVBL2, BOLA3, POLR2F, AURKB,
UBE2S, SAE1, METTL2A, STOML2, PPM1G, MRPS16, BUD23, NUDC, SNF8, PFAS, NABP2, UQCC3, SNRPD1, CHAF1B, PLK1, EBNA1BP2, TROAP, BIRC5, NAA10, MRPS23, TRUB2, NOP56, TEDC2, RNPS1, THOP1,
CDT1
